Organism: Homo sapiens
Source: ENCODE eCLIP, as collected in the RBP Gene Set Collection v1.0
Content: genes whose RNA carries reproducible eCLIP peaks of the protein in the named cell line

Bound RNAs (760):
BLTP3A, HCFC1, UBE3C, MAP1B, STK11, PUM1, TTK, WDR6, SF3A1, MCM2, CDK5RAP2, OAT, AZIN1, DDX21, EIF3A, DUS1L, PIK3C2A, KDM4B, ATXN10, UGCG, UNC45A, PRKDC, PPP1CB, HK2, RAB31,
SCAF11, DCAF6, PRRC2A, BUB1, MAN1A1, ANKRD52, MYH9, TRAP1, ZNF581, DAXX, CNP, KIF22, MRFAP1, MIR3667HG, KLHL21, ATP2C1, GSPT1, ARHGEF2, HSP90AB1, PPFIA1, CDCA5, GABRE, LMNB2, CBX5, ESYT2,
RSBN1, TAX1BP1, SLC38A2, CSNK1E, PELP1, SEC16A, CYC1, ORC1, STMP1, MCM3AP, TCP1, LMNA, EWSR1, NDUFA11, RANBP2, CLASP2, CENPF, TRMT2A, PEDS1-UBE2V1, SEC31A, SPTBN2, PLIN3, LRPPRC, ARIH2, PHF20L1,
PDHA1, PGK1, UPF1, CTCF, TMEM64, BAZ1B, MCM7, R3HDM1, IK, CCT3, ECPAS, RAD54B, SF3B1, ME2, GOLGA3, WDR83OS, SYMPK, U2AF2, HMGXB3, REEP5, PABPC1L, HYOU1, RPL38, ATIC, STIM1,
SRRM2, USP47, TRAPPC10, PRPF6, HSP90AA1, PKP3, SPEN, REPIN1, TOP2A, EHMT2, ZNF598, BAZ2A, TM2D1, LINC00641, MCM5, DDX24, CAPRIN1, SGMS1, RIF1, IARS2, RPL41, STXBP2, NBAS, PSMD2, AARS1,
FSBP, DDX17, IMPDH2, TRIM27, DHX38, EIF3I, MIR142HG, DARS2, URI1, SND1, HNRNPUL2-BSCL2, CHD1, GRB2, ODC1, TBC1D20, ZNF445, PARP4, DOCK2, UBR3, PTPN11, BRD4, CNOT12, RNASET2, ATP6V0A2, CBFA2T3,
EPPK1, CCT8, BAG6, LATS1, LRBA, CKB, UBE2F, MED13L, KMT2B, HMBOX1, FLII, ACTN1, NUMA1, MCL1, KPNB1, G3BP1, CAD, ARHGAP12, KIF13A, PDXK, ATAD2, ESYT1, KDM1A, USP9X, HTT,
SNRPB, CHD8, DDX5, FLNB, YTHDF2, CAPN2, TIMELESS, UBQLN4, SMARCA4, ADAR, SENP3-EIF4A1, IPO5, LINC02476, KDM5B, TOMM70, PARP1, ZNF665, DDX1, ACTR3, URB1, RHBDD1, CAP1, SUN1, HSPA4, DOT1L,
LINC02432, USP24, ZNF441, PA2G4, PHIP, PTBP1, MAP4K4, ICE1, KHSRP, CHCHD3, CTCFL, EIF3D, SLC5A3, H2BC11, MCM3, AKAP8L, PPP4R2, ANK1, BIRC5, SRCAP, GAPVD1, HK1, NUP214, MOV10, REXO1,
C3orf86P, IL23R, NUCLEOLIN, DIAPH1, DCTD, XPO6, CAPN1, TAOK2, ARF1, PRKCB, TTC3, HDGF, AURKA, GARRE1, ADD2, DNAAF5, MITF, CCND3, YY1-DT, CPSF1, AFDN, ABCF1, PFKL, PDIA6, ATF1,
KDM3B, IER2, ABL1, HIC2, RAB11FIP1, TUFM, XPO5, TFDP1, SMG1, SLK, POLR2A, HNRNPF, GCN1, HERC1, PPP5C, TLN1, CNOT1, NUDC, FTX, RPS24, KLHDC10, HPCAL1, NOLC1, SAMD1, UBE3A,
LMNB1, ANKHD1-EIF4EBP3, ST3GAL2, XBP1, HYPK, SDF2, SRPK2, UBR5, DOCK8, CTNND1, CUL1, NCAPG2, BTBD1, TUBGCP2, HNRNPA0, JUP, CAPZB, EIF2AK4, RCC2, ZNF512, BLTP2, NUP98, ACTN4, SART1, AHCTF1,
MAD1L1, ZSWIM6, INPPL1, RBM15, SPTBN1, NCAPG, MYO9B, AP3D1, CCNA2, COP1, ARHGAP35, UBA1, STAG2, XAB2, FSCN1, SF3B3, SSRP1, SMCHD1, NEAT1, OPN3, PPP2R1A, NOL11, ARAP1, COPB1, TPR,
USP22, NRDC, TACC3, GNL2, PSMG4, CHD4, GMPS, HSPA8, PUS7, ARVCF, CHML, THRAP3, XRCC6, PCM1, RPA1, IQGAP1, RPS6KC1, NDUFB9, TAL1, PSME4, CAND1, NDUFA13, PLEKHM2, SMC1A, RB1CC1,
PKN1, CKAP5, CPED1, EFTUD2, DNMT1, ANKRD11, HNRNPUL1, TJP2, MIA3, AP1B1, SUPT16H, NUP205, BRPF1, NCOR2, ARPC1B, GTF3C1, RBBP4, EPRS1, ACAP2, MAP1S, TRIM28, HNRNPU, ZEB2, TCOF1, PSMD3,
PDS5A, DYNC1H1, MOB1B, INCENP, GTF2I, TRIM56, PPM1F, RRM1, ALDOA, MAP4, XRCC5, SRRM1, VCL, RBM12, TPX2, UBE2F-SCLY, SF3B2, ARID1A, ZZZ3, TBL1XR1, ABCC4, PI4KA, MTCL2, POLD1, TSC22D2,
TMEM165, MBNL1, ACO2, ILF3, RABL6, USP10, CYRIB, NOC2L, ELOB, PFKFB3, CSE1L, ARHGEF1, KMT2A, PPP2R2D, CPNE1, SNHG3, TOP1, CCDC88A, ZFR, VPS13A, REST, LPIN2, CHAF1A, USP7, ZNF564,
EDC4, GPATCH8, ALYREF, ACIN1, RAVER1, PDCD6IP, XPO1, TRANK1, PABPC1, CFLAR, MACF1, SREK1, CCT7, ACSL3, CENATAC, PRRC2C, RCC1, BCR, POM121C, ZNF106, RBM14-RBM4, LARP1, CNST, AGAP3, RPL13A,
ZMYM2, GART, CSDE1, ANKRD27, BRD7, RBM17, SRSF2, IARS1, WWP1, SRSF4, PPP1R14B, CIAO1, TRRAP, HNRNPM, HECTD1, NR4A2, MAP2K5, BCOR, AFG3L2, SPTY2D1, CTNNAL1, UNC13D, SERBP1, DNAJC6, USP48,
HERC2, LINC00923, MIR497HG, G2E3, ANKRD17, CORO1C, CSKMT, FXR2, AHNAK, COG5, IER5, SAFB, MPHOSPH10, CTNNB1, CCDC144NL-AS1, SON, OPA1, CNOT2, TUBA1C, PPP1CC, SERF2, CCM2, CEP57, MDC1, AQR,
TBC1D10B, PKM, SNAP29, HNRNPD, JAK2, IQSEC1, WRN, FASN, SNRNP200, DHX9, DHX30, KLF6, SENP5, UBAP2L, MSH6, CCDC106, ATP5F1B, MYC, DOCK11, DNM2, CSNK2A2, YWHAB, AP2A1, PDCD10, STARD7,
KDM3A, FLNC, CTNNA1, IRF2BP2, PPIG, PSMD1, LARP4B, NUP160, WEE1, CCT6A, FDPS, VARS1, INTS1, GSE1, KIF5B, PML, MIR6501, OGDH, YWHAG, POLG, CTB-1I21.1, MYH10, SIRT7, DAGLB, GARS1,
KMT2D, SRSF1, UBTF, DNHD1, MCM4, HNRNPDL, ANKIB1, SYAP1, SMARCC1, SUPT6H, ZNF316, HECTD4, PPP6R3, LONP1, TFRC, DDX54, NUP155, KDM5C, NHSL3, PCGF3-AS1, JAK1, KIF23, RNF213, IPO7, HDAC6,
YY1AP1, TJP1, PRAME, CXXC5, GTPBP4, PRPF40A, WDR43, VCP, SF1, MVD, PHF8, WDR1, CDC37, MTDH, PHRF1, WAC, CMAS, USP6NL, RREB1, PCF11, RPRD1A, YARS1, NCAPD2, LCP1, ELOVL5,
SPAG9, GP1BB, PLEC, TNRC18, KLF3, NARF, MALAT1, TPTEP2-CSNK1E, DDB1, ASAH1, FTH1, RHOBTB3, CREB1, EP400, SUGP2, SENP6, PAK4, HNRNPAB, MCM6, ARHGEF12, XPOT, UBA2, SMARCC2, LRP5, DROSHA,
PMM2, MRPS6, TOP2B, FLNA, IWS1, MARS1, CDK1, ZNF775, TNPO3, ZNF207, ANAPC1, MTA2, UBE2V1, MDN1, GTF3C4, RBM4, CCAR2, CLTC, WNK1, TXNIP, RAD50, ZNF580, PI4KB, SGTA, ATP5IF1,
CCT5, OVOL2, UQCRC1, TPTEP1, MYO1D, MTOR, ZNF638, CD63, SPTB, TMEM14B, DNAJB6, MDM2, STAT5B, TMPO, CDK6, COPB2, RPS9, RRP1B, MSH2, GOLGA4, GOLGA2, STIP1, PICALM, POGK, PSMB2,
HUWE1, USP19, MAFG, VAPA, CDC42BPA, LINC01610, HNRNPK, ZNF609, FUBP1, VPS13D, NFE2L1, CRELD1, HNRNPA3, NDUFV1, UBE2D3, TBPL1, VPS53, MSN, EIF3B, FBXO30, CAMTA1, COPE, DCTN1, ZC3H3, FLJ46284,
MAMDC4, CDYL, ROCK1, MIR6738, ZNF518B, RO60, MTHFD1, FHOD1, USP1, ACLY, COPA, LRRC41, METTL13, UBN1, MRPS34, EIF4G1, HSPD1, TRIP12, MRPS30, ERP44, ADD1, HSPA9, HDLBP, SLC4A2, GLUL,
BHLHE40, IMMT, MKI67, IP6K2, ANKHD1, MIB1, PRDM2, SNX5, KLC1, CHASERR, PRPF8, NAA15, SETD5, KDELR2, RAD21, LRIG2, HNRNPUL2, RPL10, NUP188, SSBP1, LARS1, UBE2O, HNRNPR, ARL4A, EHBP1L1,
SEC24C, TXNRD1, PRRC2B, EP300, CYFIP1, AGRN, UBR4, SVIL-AS1, COQ8A, EIF4A1

RNA-binding protein and cell line: FMR1 K562
